# response to methionine

Organism: Mus musculus
Source: Gene Ontology annotations
Aspect: biological process
Evidence codes: IEA electronic annotation; IMP mutant phenotype

Any process that results in a change in state or activity of a cell or an organism (in terms of movement, secretion, enzyme production, gene expression, etc.) as a result of a methionine stimulus.

Genes annotated directly (2):
- Pck1 (phosphoenolpyruvate carboxykinase 1, cytosolic): involved in, IEA
- Slco1b2 (solute carrier organic anion transporter family, member 1b2): acts upstream of or within, IMP PMID:24613363

Further genes annotated to more specific terms (7):
Mat2a, Mtor, Nfe2l2, Nprl2, Prmt1, Rraga, Samtor

Identifier: GO:1904640
Parent terms: is a response to amino acid; is a response to nitrogen compound; is a response to oxygen-containing compound
Child terms with annotated genes: cellular response to methionine (7)
